Organism: Saccharomyces cerevisiae S288C
Source: Gene Ontology annotations
Aspect: cellular component
Evidence codes: EXP inferred from experiment; IBA biological aspect of ancestor; IDA direct assay; IEA electronic annotation; IGI genetic interaction; IMP mutant phenotype; IPI physical interaction; ISM sequence model; ISO sequence orthology; ISS sequence or structural similarity; NAS non-traceable author statement; TAS traceable author statement

Genes annotated directly (264):
- ACC1: located in, IDA PMID:9438137; IEA
- AGP2: located in, IDA PMID:10545096
- ALE1: located in, EXP PMID:14562095; EXP PMID:17890783; IEA
- ALG1: located in, EXP PMID:29939232; IEA
- ALG11: is active in, IBA | located in, IDA PMID:11278778; EXP PMID:19929855; TAS; IEA
- ALG14: located in, EXP PMID:15282802; IDA PMID:16100110; IDA PMID:17686769; IEA
- ALG2: located in, TAS; IEA
- ALG5: is active in, IBA | located in, EXP PMID:8076653; IDA PMID:9560251; IEA
- ALG6: is active in, IBA | located in, IDA PMID:32103179; IEA
- ALG8: is active in, IDA PMID:3536907; IBA | located in, IMP PMID:8016100; IEA
- ANP1: located in, EXP PMID:11095735; IEA
- AQY2: located in, IDA PMID:11168368; IEA
- ARE1: is active in, IBA | located in, EXP PMID:10672016; IEA
- ARE2: is active in, IBA | located in, EXP PMID:10672016; IEA
- ATF1: located in, EXP PMID:25093817; IEA
- ATF2: located in, IDA PMID:18034159; EXP PMID:25093817; IEA
- ATG2: located in, EXP PMID:23549786; EXP PMID:23904270; IEA
- ATG39: located in, EXP PMID:26040717; IEA
- ATG40: located in, EXP PMID:26040717; IEA
- BET1 (Bet1p): located in, NAS PMID:11001058; IDA PMID:1396561; IEA
- BIG1: is active in, IBA | located in, IDA PMID:12112232; IEA
- BOS1 (Bos1p): is active in, IBA | located in, NAS PMID:11001058; IDA PMID:1396561; IEA
- BXI1: is active in, IBA | located in, EXP PMID:21673967; IEA
- CAX4: located in, IDA PMID:11504728; IEA
- CDC25: located in, IDA PMID:22575457
- CDC48: located in, IDA PMID:15910746
- CHO2: is active in, IBA | located in, EXP PMID:14562095; IEA
- CHS7: is active in, IBA | located in, IDA PMID:10366589; IEA
- CNE1 (calnexin): is active in, IBA | located in, IDA PMID:7814381; IEA
- CSF1: located in, EXP PMID:35015055; IEA
- CSG2: is active in, IDA PMID:37349354; IDA PMID:7854312 | located in, IEA
- CSM4 (Csm4p): located in, IDA PMID:12514182; IEA
- CUE1: located in, IDA PMID:9388185; IEA
- CWH41: is active in, IBA | located in, IDA PMID:8576053; IEA
- CYB5: is active in, IBA | located in, IDA PMID:12514182; IEA
- CYR1 (adenylate cyclase): located in, IDA PMID:22575457
- DER1: is active in, IBA | located in, IDA PMID:8631297; IEA
- DGA1: is active in, IBA | located in, EXP PMID:14562095; EXP PMID:20225889; EXP PMID:21321129; EXP PMID:32349126; 1 more
- DGK1: is active in, IBA | located in, IDA PMID:11481671; EXP PMID:14562095; EXP PMID:18458075; IEA
- DIE2: located in, IMP PMID:9597543; TAS; IEA
- DPL1: located in, EXP PMID:18487605; IEA
- DPM1: is active in, IBA | located in, EXP PMID:15657391; IEA
- DSC3: located in, EXP PMID:21777356; IEA
- ELO1: is active in, IBA | located in, EXP PMID:14562095; IEA
- ELO2: is active in, IBA | located in, EXP PMID:12087109; EXP PMID:14562095; EXP PMID:9832547; IEA
- ELO3: is active in, IBA | located in, EXP PMID:12087109; EXP PMID:14562095; EXP PMID:9832547; IEA
- EMA19: located in, EXP PMID:26928762; EXP PMID:30213914; EXP PMID:33596095; IEA
- EMC2: located in, EXP PMID:14562095; IEA
- EMP24: located in, EXP PMID:10713261; NAS PMID:18283113; IEA
- EMP47: is active in, IBA | located in, IDA PMID:12857885; IEA
- EMP65 (Emp65p): is active in, IBA | located in, IDA PMID:23275891; IEA
- EOS1: is active in, IBA | located in, IDA PMID:17187761; IEA
- EPS1: located in, IDA PMID:10545109; IEA
- ERD2: located in, IDA PMID:2194670; IEA
- ERF2: located in, IDA PMID:10490616; IEA
- ERG1: located in, EXP PMID:9450962; IEA
- ERG2: located in, EXP PMID:15716577; IEA
- ERG25: is active in, IBA | located in, IPI PMID:12119386; IDA PMID:8663358; IEA
- ERG26: located in, EXP PMID:11279045; IDA PMID:12119386; IPI PMID:12119386; IEA
- ERG27: is active in, IBA | located in, IDA PMID:12119386; IPI PMID:12119386; EXP PMID:12842197; EXP PMID:15716577; 1 more
- ERG28: located in, IDA PMID:12119386; IEA
- ERG29: located in, EXP PMID:14562095; EXP PMID:29773647; IEA
- ERG4: is active in, IDA PMID:10722850; IBA | located in, IEA
- ERG7 (lanosterol synthase ERG7): located in, EXP PMID:11706015; EXP PMID:14562095; IEA
- ERG9: is active in, IBA | located in, EXP PMID:14562095; EXP PMID:1807826; IEA
- ERI1: located in, IDA PMID:12832483; NAS PMID:16278447; IEA
- ERP1: located in, NAS PMID:18283113; IEA
- ERP2: located in, NAS PMID:18283113; IEA
- ERV14: is active in, IBA | located in, IDA PMID:9732282; IEA
- ERV2: is active in, IDA PMID:11584268 | located in, EXP PMID:11313344; IDA PMID:11584268; IEA
- ERV25: located in, NAS PMID:18283113; IEA
- ERV41: is active in, IBA | located in, IDA PMID:11157978; EXP PMID:11758914; IDA PMID:12426381; IEA
- ERV46: is active in, IBA | located in, IDA PMID:11157978; IDA PMID:12426381; IEA
- EXP1: located in, EXP PMID:28727280; IEA
- FAR10: located in, NAS PMID:23625923
- FAR11: located in, NAS PMID:23625923
- FAR3 (Far3p): located in, NAS PMID:23625923
- FAR7: located in, NAS PMID:23625923
- FAR8: located in, NAS PMID:23625923
- FMO1: is active in, IBA | located in, IDA PMID:10077572
- FMP27 (Fmp27p): located in, EXP PMID:34415038; EXP PMID:35015055; IEA
- GAA1: located in, NAS PMID:15075373; IEA
- GAB1: located in, NAS PMID:15075373; IEA
- GAP1: located in, EXP PMID:15707981; IEA
- GET1: is active in, IDA PMID:25043001; IDA PMID:36640319 | located in, NAS PMID:32910895; TAS; IEA
- GET2: is active in, IDA PMID:25043001; IDA PMID:36640319 | located in, NAS PMID:32910895; TAS; IEA
- GET3: located in, NAS PMID:32910895
- GOS1 (Gos1p): located in, NAS PMID:11959998
- GPI1 (phosphatidylinositol N-acetylglucosaminyltransferase): located in, NAS PMID:16278447
- GPI11 (mannose-ethanolamine phosphotransferase GPI11): is active in, IBA | located in, NAS PMID:16859984; IEA
- GPI12: located in, EXP PMID:26928762; IEA
- GPI13: is active in, IBA | located in, NAS PMID:16859984; IEA
- GPI14: located in, NAS PMID:15635094; IEA
- GPI15: located in, NAS PMID:16278447
- GPI16: located in, IDA PMID:11598210; NAS PMID:15075373; IEA
- GPI17: located in, NAS PMID:15075373; IEA
- GPI18: is active in, IBA | located in, IDA PMID:17615295; IEA
- GPI19: located in, IDA PMID:16278447; NAS PMID:16278447; IEA
- GPI2 (phosphatidylinositol N-acetylglucosaminyltransferase): located in, NAS PMID:16278447
- GPI8: located in, NAS PMID:15075373; IDA PMID:8978684; IEA
- GPT2 (bifunctional glycerol-3-phosphate/glycerone-phosphate O-acyltransferase GPT2): located in, EXP PMID:19525420; EXP PMID:31421179; IEA
- GRX6: located in, IDA PMID:18503006
- GSF2: located in, IDA PMID:10377429; IEA
- GUP1: located in, EXP PMID:14562095; EXP PMID:15813700; IEA
- GUP2: located in, EXP PMID:26928762; IEA
- HLJ1: located in, IDA PMID:12514182; IEA
- HMG1 (hydroxymethylglutaryl-CoA reductase (NADPH) HMG1): is active in, IBA | located in, EXP PMID:14562095; IDA PMID:8744950; IEA
- HMG2: is active in, IBA | located in, EXP PMID:14562095; IDA PMID:8744950; IEA
- HOB2: located in, EXP PMID:35015055; IEA
- HRD1: located in, EXP PMID:11018054; IDA PMID:11139575; IDA PMID:9437001; IEA
- HRD3: located in, IPI with DER1 PMID:16619026; IPI with HRD1 PMID:16619026; NAS PMID:16873065; IEA
- HRI1 (Hri1p): located in, IPI with SEC72 PMID:12518317
- ICE2: is active in, IBA | located in, IDA PMID:15585575; IEA
- IFA38: located in, IDA PMID:23263984; IEA
- IRA2 (Ras GTPase activating protein IRA2): located in, IDA PMID:22575457
- IRE1: located in, NAS PMID:17923530; IDA PMID:8358794; TAS; IEA
- ISC1: located in, EXP PMID:14699160; IEA
- JEM1: located in, EXP PMID:9148890; IEA
- KAR2: located in, NAS PMID:16873065
- KAR5: is active in, IBA | located in, IDA PMID:9382856; IEA
- KEG1: located in, IDA PMID:17893149; IEA
- KRE6: is active in, IBA | located in, IDA PMID:17893149
- KSH1: located in, EXP PMID:26928762; IEA
- LAM1 (Lam1p): located in, EXP PMID:26001273; IEA
- LAM4: is active in, IBA | located in, EXP PMID:26001273; IEA
- LAM5: is active in, IBA | located in, EXP PMID:26001273; IEA
- LAM6: is active in, IBA | located in, EXP PMID:26001273; IEA
- LAS21: is active in, IBA | located in, IDA PMID:10329735; NAS PMID:16859984; IEA
- LCB3: is active in, IBA | located in, EXP PMID:10477278; EXP PMID:10563329; EXP PMID:9353337; IEA
- LCB4: located in, EXP PMID:12493772; IEA
- LDB16: located in, IDA PMID:24434579
- LDO45: located in, EXP PMID:29187528; IEA
- LEC1: located in, EXP PMID:36354737; IEA
- LIP1: located in, IDA PMID:15692566; IEA
- LRO1: located in, EXP PMID:22454508; EXP PMID:31422915; EXP PMID:32349126; IEA
- MAY24: is active in, IDA PMID:31797992
- MCD4: is active in, IBA | located in, EXP PMID:35015055; IEA
- MGA2: located in, IDA PMID:11007476; IEA
- MMM1: located in, EXP PMID:11266455; EXP PMID:14981098; IDA PMID:19556461; EXP PMID:22250200; 2 more
- MNN9: located in, EXP PMID:11095735; IEA
- MPO1: located in, EXP PMID:14562095; EXP PMID:25345524; IEA
- MTC6: located in, IDA PMID:38621657
- NCP1: located in, EXP PMID:14562095; EXP PMID:9468503; IEA
- NTE1: located in, EXP PMID:15044461; IEA
- OCH1: located in, EXP PMID:14676282; EXP PMID:1628616; IEA
- OLE1: is active in, IBA | located in, IDA PMID:12475963; EXP PMID:26928762; IEA
- OPI3: located in, EXP PMID:14562095; IEA
- OSH2: located in, EXP PMID:20008566; IEA
- OSH3: located in, EXP PMID:20008566; IEA
- OSH6: located in, EXP PMID:20008566; EXP PMID:23934110; IEA
- OSH7: located in, EXP PMID:20008566; EXP PMID:23934110; IEA
- OST1: located in, EXP PMID:14562095; NAS PMID:16754853; EXP PMID:8181570; IEA
- OST2: located in, NAS PMID:16754853; IEA
- OST3: located in, NAS PMID:16754853; IEA
- OST4: located in, IMP PMID:10677492; EXP PMID:14562095; NAS PMID:16754853; IEA
- OST5 (dolichyl-diphosphooligosaccharide--protein glycotransferase subunit): located in, EXP PMID:14562095; NAS PMID:16754853; IEA
- OST6: located in, NAS PMID:16754853; IEA
- PBN1: located in, NAS PMID:15635094; IEA
- PBR1: is active in, IDA PMID:42441850 | located in, EXP PMID:14562095; EXP PMID:14690591; IEA
- PEX19 (Pex19p): located in, EXP PMID:16009135; IEA
- PGA1: is active in, IBA | located in, IDA PMID:17615295; IEA
- PGA2 (Pga2p): located in, EXP PMID:14690591; IEA
- PHS1: is active in, IBA | located in, IDA PMID:18272525; IEA
- PKR1: is active in, IBA | located in, IDA PMID:16926153; IEA
- PMT1: located in, NAS PMID:10085156; NAS PMID:12551906; IEA
- PMT2: located in, NAS PMID:12551906; ISS; IEA
- PMT4: located in, IDA PMID:17470820; ISS; IEA
- PPG1: located in, NAS PMID:23625923
- PRE1: located in, IDA PMID:15973433
- PSD1: is active in, IDA PMID:34818062 | located in, IDA PMID:29290583; IDA PMID:34818062; IEA
- RAS2: located in, IDA PMID:22575457
- RCE1: is active in, IBA | located in, IDA PMID:9736709; IEA
- RCR1: located in, IDA PMID:15590673; IEA
- RFT1: is active in, IBA | located in, IGI with ALG11 PMID:11807558; IMP PMID:11807558; TAS; IEA
- ROT1: is active in, IBA | located in, IDA PMID:16567426; IEA
- RTN1: located in, IDA PMID:16624861; IEA
- SAC1: located in, IDA PMID:11514624; IMP PMID:11514624; IMP PMID:11792713; IDA PMID:15657391; 3 more
- SBH1: located in, IDA PMID:31201345; TAS; IEA
- SBH2: located in, NAS PMID:8612571; IEA
- SCP160: located in, IDA PMID:11278502; IEA
- SCS2: is active in, IBA | located in, IDA PMID:9537365; IEA
- SCS3: is active in, IBA; ISO PMID:20520733 | located in, IDA PMID:26504167; EXP PMID:29417057; EXP PMID:29526591; IEA
- SCT1: located in, EXP PMID:19525420; IEA
- SEC11: located in, EXP PMID:10206957; EXP PMID:2644273; NAS PMID:9148931; IEA
- SEC22: is active in, IBA | located in, NAS PMID:11001058; IEA
- SEC23 (GTPase-activating protein SEC23): located in, EXP PMID:8548805; IEA
- SEC24: located in, EXP PMID:10712514; EXP PMID:8548805; IEA
- SEC39: located in, IDA PMID:15958492; IEA
- SEC59: is active in, IBA | located in, IDA PMID:2657387; IMP PMID:2657387; IEA
- SEC66: located in, IDA PMID:9275186; IEA
- SED4: is active in, IBA | located in, IDA PMID:7593162; IEA
- SED5: located in, NAS PMID:11001058; NAS PMID:11959998
- SEI1: located in, EXP PMID:18093937; IDA PMID:24434579; IEA
- SEY1: located in, NAS PMID:19665976; IEA
- SFH5: located in, EXP PMID:16709158; IEA
- SFT1: located in, NAS PMID:11959998
- SHR3: is active in, IBA | located in, IDA PMID:1423607; IDA PMID:15623581; IEA
- SHR5: located in, IDA PMID:10490616; EXP PMID:12379641; IEA
- SIP3: located in, EXP PMID:26001273; IEA
- SLP1 (Slp1p): located in, EXP PMID:11935221; IDA PMID:23275891; IEA; ISM PMID:23275891
- SMY2: located in, IDA PMID:17973654
- SND2: is active in, IBA | located in, EXP PMID:27905431; IEA
- SND3: located in, EXP PMID:14562095; EXP PMID:27905431; IEA
- SNL1: located in, IDA PMID:9450961; IEA
- SPC1: located in, EXP PMID:8663399; NAS PMID:9148931; IEA
- SPC2: located in, NAS PMID:9148931; IEA
- SPC3: located in, NAS PMID:9148931; IEA
- SPF1: is active in, IBA | located in, IDA PMID:12058017; IDA PMID:22745129; EXP PMID:24392018; IDA PMID:30785834; 1 more
- SPT14 (phosphatidylinositol N-acetylglucosaminyltransferase SPT14): located in, NAS PMID:16278447; IEA
- SPT23: located in, IDA PMID:11007476; IEA
- SRP101: is active in, IBA | located in, EXP PMID:1327299; IDA PMID:9679135; IEA
- SRP102: located in, IDA PMID:9679135; ISS; IEA
- SRP72: located in, EXP PMID:11352936; IEA
- SSH1: located in, NAS PMID:8612571; IEA
- SSM4: is active in, IBA | located in, IDA PMID:11641273; EXP PMID:17051211; IEA
- SSS1: located in, NAS PMID:8612571; IEA
- STE14: located in, IDA PMID:11451995; EXP PMID:14562095; IDA PMID:9693378; IEA
- STE24 (zinc metalloprotease): is active in, IBA | located in, IDA PMID:11581258; IEA
- STT3: located in, EXP PMID:14562095; NAS PMID:16754853; IEA
- SUR2: is active in, IBA | located in, IDA PMID:8868422; IEA
- SVF1: located in, EXP PMID:36897280; IEA
- SVP26: is active in, IBA | located in, IDA PMID:16957051
- SWA2: located in, IDA PMID:11553703; IEA
- SWH1 (oxysterol-binding protein related protein SWH1): located in, EXP PMID:12727870; IEA
- SWP1: is active in, IDA PMID:29466327 | located in, EXP PMID:14562095; NAS PMID:16754853; EXP PMID:8181570; IEA
- TCB1: located in, EXP PMID:22250200; IEA
- TCB2: located in, EXP PMID:22250200; IEA
- TCB3 (Tcb3p): located in, EXP PMID:22250200; EXP PMID:35015055; IEA
- TSC10: is active in, IBA | located in, EXP PMID:19141869; IEA
- TSC13: located in, IDA PMID:11113186; EXP PMID:15958487; IEA
- UBC6: located in, IDA PMID:8396728; IEA
- UBC7: located in, IDA PMID:9388185; IEA
- UBP1: is active in, IDA PMID:31713515
- UBX2: located in, IDA PMID:16179952; IEA
- USA1: located in, IPI with HRD1 PMID:16873066; EXP PMID:19898607; IEA
- VAN1: located in, EXP PMID:11095735; IEA
- VMA21: is active in, IBA | located in, IDA PMID:9660861; IEA
- VMS1: located in, IDA PMID:21148305; IEA
- VNX1 (calcium/hydrogen antiporter): located in, IDA PMID:20578725
- VOA1: located in, IDA PMID:18799613; IMP PMID:18799613; IEA
- VPH2: located in, IDA PMID:9325326; IEA
- VPS64: located in, IDA PMID:12514182; NAS PMID:23625923; IEA
- VTC1: located in, EXP PMID:17079729; IEA
- VTC2: located in, EXP PMID:17079729; IEA
- VTC3 (vacuolar transporter chaperone): located in, EXP PMID:17079729; IEA
- VTC4: located in, EXP PMID:17079729; IEA
- WBP1 (dolichyl-diphosphooligosaccharide-protein glycotransferase): located in, IMP PMID:12974639; EXP PMID:14562095; NAS PMID:16754853; EXP PMID:1724755; 2 more
- WHI3: located in, IDA PMID:35085498
- WSC4: located in, IDA PMID:10196219
- YBL100C: located in, IDA PMID:12514182
- YBR196C-A: located in, IDA PMID:32034123
- YDC1: is active in, IBA | located in, EXP PMID:10900202; IEA
- YFT2: is active in, IBA; ISO PMID:20520733 | located in, IDA PMID:26504167; EXP PMID:29526591; IEA
- YIF1: is active in, IBA | located in, EXP PMID:11157978; IPI with YOS1 PMID:15659647; IEA
- YIP1: located in, IDA PMID:14557247; IDA PMID:15659647; IEA
- YKT6: located in, NAS PMID:11959998; IDA PMID:40049413
- YOP1: located in, EXP PMID:11278413; EXP PMID:18442980; IEA
- YOS1: is active in, IBA | located in, IDA PMID:15659647; IPI with YIP1 PMID:15659647; IPI with YIF1 PMID:15659647; IEA
- YOS9: located in, EXP PMID:12077121; EXP PMID:16168371; NAS PMID:16873065; IEA
- YPC1: is active in, IBA | located in, EXP PMID:10900202; EXP PMID:24866405; IEA
- YPR170W-B: located in, EXP PMID:30910982; IEA
- YPT1: located in, IDA PMID:10747087; IEA
- YSP2: is active in, IBA | located in, EXP PMID:26001273; IEA
- YSR3: is active in, IBA | located in, EXP PMID:10477278; EXP PMID:10563329; EXP PMID:9353337; IEA

Genes annotated directly: located in, IEA (117):
- ADP1 (putative ATP-dependent permease ADP1)
- ALE2 (Ale2p)
- ALG3 (dolichyl-P-Man:Man(5)GlcNAc(2)-PP-dolichol alpha-1,3-mannosyltransferase)
- APQ12 (Apq12p)
- AQY1 (Aqy1p)
- ARV1 (sterol homeostasis protein ARV1)
- ATG9 (autophagy protein ATG9)
- BST1 (Bst1p)
- CHO1 (CDP-diacylglycerol-serine O-phosphatidyltransferase)
- CPT1 (diacylglycerol cholinephosphotransferase)
- CWH43 (Cwh43p)
- DPM2 (dolichol phosphate-mannose biosynthesis regulatory proteins DPM2)
- DSL1 (Dsl1p)
- ECM3 (putative ATPase ECM3)
- EMC1 (Emc1p)
- EMC10 (Emc10p)
- EMC3 (ER membrane complex subunit EMC3)
- EMC4 (chaperone EMC4)
- EMC5 (Emc5p)
- ERD1 (Erd1p)
- ERG11 (sterol 14-demethylase)
- ERG5 (C-22 sterol desaturase)
- ERP3 (Erp3p)
- ERP4 (Erp4p)
- ERP5 (Erp5p)
- ERP6 (Erp6p)
- ERV29 (protein ERV29)
- ESBP6 (Esbp6p)
- FLC1 (flavin adenine dinucleotide transporter)
- FLC2 (flavin adenine dinucleotide transporter FLC2)
- FLC3 (putative flavin adenine dinucleotide transporter)
- FPR2 (peptidylprolyl isomerase family protein FPR2)
- FRT1 (Frt1p)
- FRT2 (Frt2p)
- GMH1 (Gmh1p)
- GTT1 (bifunctional glutathione transferase/peroxidase)
- GWT1 (glucosaminyl-phosphotidylinositol O-acyltransferase)
- HMX1 (Hmx1p)
- HVG1 (putative GDP-mannose transporter)
- ILM1 (Ilm1p)
- INP54 (phosphoinositide 5-phosphatase INP54)
- IRC22 (Irc22p)
- IRC23 (Irc23p)
- IZH1 (PAQR-type receptor)
- IZH3 (Izh3p)
- IZH4 (Izh4p)
- LAC1 (sphingosine N-acyltransferase LAC1)
- LAG1 (sphingosine N-acyltransferase LAG1)
- LCB1 (serine C-palmitoyltransferase LCB1)
- LDO16 (Ldo16p)
- LNP1 (Lnp1p)
- LOA1 (lysophosphatidic acid acyltransferase LOA1)
- MDM12 (ERMES complex subunit MDM12)
- MNL2 (putative mannosidase MNL2)
- MNN10 (alpha-1,6-mannosyltransferase)
- MNS1 (mannosyl-oligosaccharide 1,2-alpha-mannosidase)
- MSC2 (metal cation transporter MSC2)
- NCW1 (Ncw1p)
- NEM1 (Nem1-Spo7 phosphatase catalytic subunit NEM1)
- NNF2 (Nnf2p)
- NPL4 (nuclear protein localization protein 4)
- NSG1 (Nsg1p)
- NSG2 (Nsg2p)
- NVJ2 (Nvj2p)
- ORM1 (sphingolipid homeostasis protein ORM1)
- ORM2 (sphingolipid homeostasis protein ORM2)
- PAH1 (phosphatidate phosphatase PAH1)
- PDR16 (phosphatidylinositol transporter)
- PER1 (Per1p)
- PER33 (Per33p)
- PEX15 (Pex15p)
- PEX3 (Pex3p)
- PFA4 (palmitoyltransferase PFA4)
- PGA3 (cytochrome-b5 reductase)
- PIS1 (CDP-diacylglycerol--inositol 3-phosphatidyltransferase)
- POM33 (nucleoporin POM33)
- RER2 (ditrans,polycis-polyprenyl diphosphate synthase)
- RTN2 (Rtn2p)
- SAR1 (Arf family GTPase SAR1)
- SAY1 (steryl deacetylase)
- SCS7 (fatty acid alpha-hydroxylase)
- SEC13 (GTPase-activating protein SEC13)
- SEC16 (COPII coat assembly protein SEC16)
- SEC20 (Sec20p)
- SEC31 (Sec31p)
- SEC61 (translocon subunit SEC61)
- SEC63 (protein-transporting protein SEC63)
- SFB2 (COPII subunit SFB2)
- SFB3 (Sfb3p)
- SHE3 (She3p)
- SMF3 (putative divalent metal ion transporter SMF3)
- SOP4 (Sop4p)
- SPO1 (putative carboxylic ester hydrolase)
- SPO7 (Nem1-Spo7 phosphatase regulatory subunit SPO7)
- SWF1 (palmitoyltransferase SWF1)
- TED1 (Ted1p)
- THI73 (Thi73p)
- TIP20 (Tip20p)
- TSC3 (Tsc3p)
- UFE1 (Ufe1p)
- UIP4 (Uip4p)
- USE1 (SNAP receptor USE1)
- USO1 (Uso1p)
- VRG4 (GDP-mannose transporter)
- YCT1 (Yct1p)
- YER053C-A (uncharacterized protein)
- YHR140W (uncharacterized protein)
- YJR015W (uncharacterized protein)
- YNL046W (uncharacterized protein)
- YNL146W (uncharacterized protein)
- YPF1 (aspartic endopeptidase)
- YPR003C (uncharacterized protein)
- YPR063C (uncharacterized protein)
- YPR071W (uncharacterized protein)
- YPS7 (putative aspartic endopeptidase)
- YPT11 (Rab family GTPase YPT11)
- ZRG17 (Zn(2+) transporter ZRG17)

Genes annotated directly: is active in, IBA | located in, IEA (21):
- ALG12 (dolichyl-P-Man:Man(7)GlcNAc(2)-PP-dolichol alpha-1,6-mannosyltransferase)
- ALG9 (dolichyl-P-Man:Man(6)GlcNAc(2)-PP-dolichol alpha-1,2-mannosyltransferase)
- CDS1 (phosphatidate cytidylyltransferase)
- DFM1 (Dfm1p)
- EMP46 (Emp46p)
- ERG3 (C-5 sterol desaturase)
- ERJ5 (Erj5p)
- ERO1 (ER oxidoreductin)
- GPI10 (putative glycosylphosphatidylinositol-alpha 1,2 mannosyltransferase)
- HUT1 (UDP-galactose transporter HUT1)
- NUS1 (ditrans,polycis-polyprenyl diphosphate synthase)
- SCS22 (phospholipid metabolism-regulating protein SCS22)
- SEC12 (Sar family guanine nucleotide exchange factor SEC12)
- SEC62 (Sec63 complex subunit SEC62)
- SMP3 (glycosylphosphatidylinositol-alpha 1,2 mannosyltransferase)
- YEA4 (Yea4p)
- YET1 (Yet1p)
- YET2 (Yet2p)
- YET3 (Yet3p)
- YKE4 (Zn(2+) transporter YKE4)
- YNR021W (uncharacterized protein)

Genes annotated directly: is active in, IBA (7):
GYP8, VTI1, ERG24, UIP5, SKN1, ERV15, YBR220C

Genes annotated directly: located in, ISS; IEA (8):
ALG7 DFG10 EMC6 PMT3 PMT5 PMT6 PMT7 YSY6

Complexes and other annotated entities (30):
- Signal recognition particle: located in, TAS PMID:15718142
- Oligosaccharyltransferase complex, OST3 variant: located in, NAS PMID:16754853
- SSH1 translocon complex: located in, NAS PMID:8612571
- SPOTS complex: located in, TAS PMID:20182505
- PMT4 dolichyl-phosphate-mannose-protein mannosyltransferase complex: located in, IDA PMID:17470820
- EMP24 complex: located in, NAS PMID:18283113
- Luminal surveillance complex: located in, NAS PMID:16873065
- ERMES complex: located in, IDA PMID:21945531
- GPI-anchor transamidase complex: located in, NAS PMID:15075373
- ERV41-ERV46 retrograde receptor complex: located in, IDA PMID:12426381
- Oligosaccharyltransferase complex, OST6 variant: located in, NAS PMID:16754853
- PPG1-FAR complex: located in, NAS PMID:23625923
- ERG25-ERG26-ERG27 ergosterol biosynthesis complex: located in, IPI PMID:12119386
- GET complex: located in, NAS PMID:32910895
- Glycosylphosphatidylinositol-N-acetylglucosaminyltransferase complex: located in, NAS PMID:16278447
- Seipin complex: located in, IDA PMID:24434579
- Palmitoyltransferase ERF2-SHR5 complex: located in, IDA PMID:10490616
- Glycosylphosphatidylinositol-mannosyltransferase I complex: located in, NAS PMID:15635094
- Glycosylphosphatidylinsitol ethanolamine-phosphate transferase II complex: located in, NAS PMID:16859984
- GRX6 iron-sulfur cluster assembly homodimer complex: located in, IDA PMID:18503006
- Glycosylphosphatidylinositol-mannosyltransferase II complex: located in, IDA PMID:17615295
- Doa10 E3 ubiquitin ligase complex: located in, IDA PMID:16179953
- Signal peptidase complex: located in, NAS PMID:9148931
- Acyl-CoA ceramide synthase complex: located in, IDA PMID:15692566
- Golgi SNARE complex SED5-GOS1-SFT1-YKT6: located in, NAS PMID:11959998
- SEC61 protein-conducting channel complex: located in, IDA PMID:20826819
- Ire1 serine/threonine-protein kinase/endoribonuclease complex: located in, NAS PMID:17923530
- Golgi SNARE complex SED5-BOS1-BET1-SEC22: located in, NAS PMID:11001058
- PMT1-PMT2 dolichyl-phosphate-mannose-protein mannosyltransferase complex: located in, NAS PMID:12551906
- Glycosylphosphatidylinsitol ethanolamine-phosphate transferase III complex: located in, NAS PMID:16859984

Further genes annotated to more specific terms (3):
ALG13, SEC72, UFD1

GO term: endoplasmic reticulum membrane
The lipid bilayer surrounding the endoplasmic reticulum.
Identifier: GO:0005789
Synonyms: ER membrane
Parent terms: is a organelle membrane; part of nuclear outer membrane-endoplasmic reticulum membrane network; part of endoplasmic reticulum subcompartment
Child terms with annotated genes: glycosylphosphatidylinositol-N-acetylglucosaminyltransferase (GPI-GnT) complex (6); ER ubiquitin ligase complex (12); signal peptidase complex (4); oligosaccharyltransferase complex (9); rough endoplasmic reticulum membrane (11); dolichyl-phosphate-mannose-protein mannosyltransferase complex (5); VCP-NPL4-UFD1 AAA ATPase complex (3); GPI-anchor transamidase complex (5); UDP-N-acetylglucosamine transferase complex (3); EMC complex (7); lumenal side of endoplasmic reticulum membrane (1); cytoplasmic side of endoplasmic reticulum membrane (7); endoplasmic reticulum tubular network membrane (4); Ire1 complex (1); perinuclear endoplasmic reticulum membrane (3)
